Organism: Bos taurus
Source: Gene Ontology annotations
Aspect: biological process
Evidence codes: ISS sequence or structural similarity

Genes annotated directly (1):
- RNF112 (ring finger protein 112): involved in, ISS

Further genes annotated to more specific terms (5):
- APOA4 (apolipoprotein A4)
- DAPK1 (death associated protein kinase 1)
- MGST1 (microsomal glutathione S-transferase 1)
- PRKCD (protein kinase C delta)
- PRKD1 (protein kinase D1)

GO term: response to hydroperoxide
Any process that results in a change in state or activity of a cell or an organism (in terms of movement, secretion, enzyme production, gene expression, etc.) as a result of a hydroperoxide stimulus. Hydroperoxides are monosubstitution products of hydrogen peroxide, HOOH.
Identifier: GO:0033194
Parent terms: is a response to oxidative stress; is a response to oxygen-containing compound
Child terms with annotated genes: response to lipid hydroperoxide (2); cellular response to hydroperoxide (4)
